severe combined immunodeficiency 124
Rattus norvegicus, Alliance of Genome Resources disease annotations

A severe combined immunodeficiency that is characterized by the onset of recurrent infections in infancy or early childhood and that has material basis in homozygous or compound heterozygous mutation in the NHEJ1 gene on chromosome 2q35.

Identifier: DOID:0061090
Synonyms: CERNUNNOS-XLF DEFICIENCY; IMD124; Immunodeficiency 124; NHEJ1 Syndrome; SCID, Autosomal Recessive, T Cell-Negative, B Cell-Negative, NK Cell-Positive, with Microcephaly, Growth Retardation, and Sensitivity to Ionizing Radiation; Severe Combined Immunodeficiency with Microcephaly, Growth Retardation, and Sensitivity to Ionizing Radiation
Parent terms: is a autosomal recessive disease; is a microcephaly; is a severe combined immunodeficiency; is a Growth Disorders
Evidence codes: IEA electronic annotation

Associated genes (1):
- Nhej1 (nonhomologous end-joining factor 1): implicated via orthology, IEA based on NHEJ1 (Hsa)
